# SERPINB2

Organism: Homo sapiens
Source: miEAA, miRTarBase mature

microRNAs (2):
hsa-miR-124-3p, hsa-miR-26b-5p
